Pathway: γ-linolenate biosynthesis
Species: Homo sapiens
Database: HumanCyc, ConsensusPathDB

Genes (14):
ACSBG1 ACSBG2 ACSL1 ACSL3 ACSL4 ACSL5 ACSL6 ACSM1 ACSM3 ACSM4 ACSM5 ACSM6 FADS2 SLC27A2
